NONMMUG025511
Mus musculus, miEAA, NPInter mature

microRNAs (16):
mmu-miR-1192, mmu-miR-1224-5p, mmu-miR-202-5p, mmu-miR-216a-5p, mmu-miR-218-5p, mmu-miR-338-3p, mmu-miR-34c-5p, mmu-miR-493-3p, mmu-miR-495-3p, mmu-miR-542-3p, mmu-miR-6361, mmu-miR-6369, mmu-miR-6413, mmu-miR-7002-3p, mmu-miR-7670-3p, mmu-miR-7a-5p
